# PD005043

Organism: Homo sapiens
Source: Probes & Drugs

Targets (4):
- CTSB (cathepsin B): biochemical pActivity 7.57
- CTSH (cathepsin H): biochemical pActivity 7.75
- CTSK (cathepsin K): inhibitor; covalent; biochemical pActivity 9.3
- CTSL (cathepsin L): biochemical pActivity 7.92
